Relations of Homo sapiens HRC in curated interaction databases, through Pathway Commons

HRC interacts with CNPY3 (BioGRID) [PMID 36966971]; FKBP1B (IntAct) [PMID 24805197]; JUP (IntAct) [PMID 17924338]; POF1B (IntAct/BioGRID) [PMID 28514442]; TRDN (BioGRID/HPRD) [PMID 11504710, 12480542]; ZNF101 (IntAct/BioGRID) [PMID 28514442, 33961781]; ZNF430 (IntAct/BioGRID) [PMID 28514442, 33961781]; ZNF699 (IntAct/BioGRID) [PMID 32296183]; ZNF791 (IntAct/BioGRID) [PMID 28514442, 33961781].